Structure: embryonic/larval abdominal 1 intrasegmental apodeme 2
Species: Drosophila melanogaster
Database: Alliance of Genome Resources curated wild-type expression
Description: Any embryonic/larval A1-7 intrasegmental apodeme 2 (FBbt:00001028) that is part of some abdominal segment 1 (FBbt:00000022).
Identifier: FBbt:00001020
Parent terms: is a embryonic/larval A1-7 intrasegmental apodeme 2; part of larval abdominal segment 1

Genes expressed here (1):
- alien (alien): (embryonic stage, protein expression) PMID:8817453
